agammaglobulinemia 4
Rattus norvegicus, Alliance of Genome Resources disease annotations

An agammaglobulinemia that has material basis in a mutation a homozygous mutation in the BLNK gene on chromosome 10q23.2.

Identifier: DOID:0060027
Synonyms: AGM4; autosomal recessive agammaglobulinemia 4; autosomal recessive agammaglobulinemia due to BLNK defect; B cell linker protein deficiency; BLNK deficiency
Parent terms: is a autosomal recessive disease; is a agammaglobulinemia
Evidence codes: IEA electronic annotation

Associated genes (1):
- Blnk (B-cell linker): implicated via orthology, IEA based on BLNK (Hsa)
